Organism: Homo sapiens
Source: ScType database
Tissue: Kidney

Expressed markers (5):
C7, SFRP1, MGP, MEIS1, PDGFRA

Cell type: Renal interstitium (Mesenchymal cells), Kidney
